sperm plasma membrane
Mus musculus, Gene Ontology annotations

A plasma membrane that is part of a sperm cell.

Identifier: GO:0097524
Parent terms: is a plasma membrane
Child terms with annotated genes: sperm head plasma membrane (18)
Aspect: cellular component
Evidence codes: IBA biological aspect of ancestor; IDA direct assay; IEA electronic annotation; ISO sequence orthology; ISS sequence or structural similarity

Genes annotated directly (6):
- Abhd2 (abhydrolase domain containing 2): is active in, IBA | located in, IEA; ISO
- Ccr6 (C-C motif chemokine receptor 6): located in, IDA PMID:23765988; IEA; ISO
- Gpx5 (glutathione peroxidase 5): located in, IDA PMID:12211066
- Hsp90aa1 (heat shock protein 90, alpha (cytosolic), class A member 1): located in, ISO; IEA
- Lyzl6 (lysozyme-like 6): located in, ISS; IEA; ISO
- Tmem95 (transmembrane protein 95): located in, IEA

Further genes annotated to more specific terms (18):
Adam6b Adam21 Adam6a Adam30 Rho Adam25 Adam29 Hsp90ab1 Adam34l Adam26a Adam1a Adam1b Adam24 Adam26b Adam20 Adam39 Opn4 Adam4
